Set: MP:0004258 abnormal placenta size
Species: Mus musculus
Database: Enrichr library MGI Mammalian Phenotype 2017
Set type: genes associated with a phenotype

Genes (13):
- Adar (adenosine deaminase, RNA-specific)
- C20ORF144
- Cecr2 (CECR2, histone acetyl-lysine reader)
- Cox7c (cytochrome c oxidase subunit 7C)
- Dap3 (death associated protein 3)
- Fgf15 (fibroblast growth factor 15)
- Myh9 (myosin, heavy polypeptide 9, non-muscle)
- Myo18a (myosin XVIIIA)
- Rtl1 (retrotransposon Gaglike 1)
- Scrib (scribbled planar cell polarity)
- Sufu (SUFU negative regulator of hedgehog signaling)
- Supt4a (SPT4A, DSIF elongation factor subunit)
- Zwilch (zwilch kinetochore protein)
